Gene list: H322 Nuclear Unclassified 30609389
Species: Homo sapiens
Database: Enrichr library SubCell BarCode
Set type: proteins located in a subcellular compartment
Resource: http://www.subcellbarcode.org/

Genes (399):
ABLIM2 ACBD3 ADARB1 AFAP1 AKAP17A AKAP8L AMOT ANAPC7 APLF APOBEC3B ARK2N ARL6IP6 ASCC2 AURKB BAHD1 BCL7A BCL7C BCORL1 BHLHE40 BICRAL BIRC5 BRCA2 BRD9 BRMS1 BRMS1L
C14orf93 C1orf53 C1RL C5orf24 C8orf33 CABIN1 CASZ1 CAVIN1 CBLL1 CBX2 CBX7 CBX8 CCDC137 CCDC71L CCN3 CCNC CDCA7 CDK19 CDK8 CEBPG CECR2 CELF2 CENPF CENPL CENPT
CHD1 CLK4 CNN1 CNOT7 CPEB4 CPSF4 CREB5 CRYAB CSTF3 CWC25 DAZAP1 DBF4 DDX41 DDX47 DHX9 DNMT3A DNMT3B DUSP11 E2F6 E4F1 EAPP EIF2S3 EIF3A EIF3E EIF3I
EIF3L EIF3M EMD ENTPD5 EPAS1 EPC2 EPN3 FAM169A FAM193A FAM193B FANCM FBLL1 FBLN5 FBXO11 FBXO28 FBXW7 FDX1 FHL5 FIGNL1 FILIP1L FOXA1 FRG1 FUBP3 FZR1 GATA2
GATAD2B GBP1 GEMIN8 GKAP1 GMCL1 GPATCH2L GPBP1 GRWD1 GTF3C1 GTF3C3 GTF3C5 GTF3C6 H1-6 H2BC1 HELLS HES1 HIPK1 HMGA2 HMGXB4 HNRNPUL2 ICE2 IFT20 IGFBP7 ILF3 ING5
ISG20L2 JADE2 JRKL KAT14 KAT2A KAT6B KCTD18 KDM1B KDM5D KIF2A KLF12 KLHL15 KMT2E KRT6C LARP7 LHX1 LIG3 LMNB1 LSM10 LSM4 LTBP3 MAG MAP9 MBD6 MCM3AP
MED1 MED14 MED16 MED23 MED30 MED31 MED7 MLF2 MPHOSPH8 MPND MRTO4 MTA2 MTUS1 MUM1 MYH11 MYL9 N4BP2L2 NAA38 NAF1 NAIF1 NCAPD3 NEIL2 NEMP1 NEMP2 NEXN
NFIC NFRKB NKAP NOP14 NOVA1 NR0B1 NSD1 NTHL1 NUCB1 NUCB2 NUDT16L1 NUFIP2 NUMA1 NUP107 NUP188 NUP214 NUP35 NUP54 NUP58 NUP62 NUP85 NUP88 NXF1 NXT1 NXT2
OAS3 OBI1 OGG1 ONECUT3 ORC1 OVOL2 PALB2 PARN PAX9 PDCD7 PGBD2 PHC3 PHF12 PHF19 PLN PLOD3 PNO1 POLR1A POLR1F POLR2C POLR2I POLR3C PPAN PPHLN1 PPIE
PRDM10 PRKDC PRKG1 PRPF6 PRR12 PRSS27 PTP4A1 PWP1 PYGO1 RAB11FIP3 RAD17 RAD52 RAE1 RAPGEF6 RBBP4 RBM10 RBM11 RBM17 RBM22 RBM39 RBM4 RBM7 RCOR2 REPIN1 REV3L
REXO1 RFC4 RFC5 RING1 RLF RLIM RMP64 RNPC3 RPRD2 RPS19BP1 RPS21 SAP130 SAP30 SCAND3 SCMH1 SELENOH SETBP1 SF3B5 SGF29 SGO1 SINHCAF SKAP2 SKI SLC39A4 SLC46A3
SLX4IP SLX9 SMC3 SMC6 SNRPA SNRPB2 SNRPC SNRPD1 SNRPD2 SNRPD3 SNRPE SNRPG SNX18 SORBS1 SOX14 SP140L SPINK5 SPTA1 SREK1IP1 SRSF7 SSBP2 SSRP1 STK40 SUDS3 SUPT16H
SUPT3H TADA3 TAF11 TAF2 TAF6L TAF8 TASOR2 TEDC2 TEF TENT4B TFAP2A TFAP4 THAP3 TIGD2 TINF2 TMX4 TNS1 TOP2B TP53BP1 TRPC1 TSSC4 UGGT1 UPF3A USP10 USP16
USP39 UTP14C UTP23 UTP6 UTY UVSSA VEZF1 VILL WDR5 WDR5B WDR87 YJU2B ZBTB11 ZBTB17 ZBTB40 ZBTB6 ZC3H10 ZC3H14 ZCCHC8 ZCCHC9 ZDBF2 ZFP1 ZFP62 ZGPAT ZKSCAN2
ZMAT2 ZMAT5 ZNF114 ZNF124 ZNF140 ZNF160 ZNF20 ZNF219 ZNF229 ZNF23 ZNF236 ZNF30 ZNF32 ZNF354A ZNF354B ZNF384 ZNF417 ZNF426 ZNF440 ZNF444 ZNF445 ZNF451 ZNF460 ZNF480 ZNF502
ZNF543 ZNF549 ZNF555 ZNF562 ZNF592 ZNF613 ZNF616 ZNF624 ZNF653 ZNF687 ZNF70 ZNF765 ZNF777 ZNF793 ZNF800 ZNF808 ZNF836 ZNF845 ZNF850 ZNF91 ZRANB3 ZSCAN25 ZSCAN5A ZSWIM9
